combined oxidative phosphorylation deficiency 43
Drosophila melanogaster, Alliance of Genome Resources disease annotations

A combined oxidative phosphorylation deficiency that has material basis in homozygous or compound heterozygous mutation in the TIMM22 gene on chromosome 17p13.3.

Identifier: DOID:0112116
Synonyms: COXPD43; TIMM22-RELATED DISORDER
Parent terms: is a autosomal recessive disease; is a combined oxidative phosphorylation deficiency
Evidence codes: IEA electronic annotation

Associated genes (1):
- CG31229 (uncharacterized protein): implicated via orthology, IEA based on TIMM22 (Hsa)
